Organism: Homo sapiens
Source: Harmonizome dataset GO Biological Process Annotations 2023
Set type: biological process
Association: gene-biological process associations from curated gene annotations
Measurement: association by literature curation

Genes (34):
- CALD1 (caldesmon 1)
- ESPN (espin)
- AIF1L (allograft inflammatory factor 1 like)
- PAWR (pro-apoptotic WT1 regulator)
- FAM107A (family with sequence similarity 107 member A)
- LCP1 (lymphocyte cytosolic protein 1)
- RHOD (ras homolog family member D)
- NEDD9 (neural precursor cell expressed, developmentally down-regulated 9)
- EZR (ezrin)
- SHROOM2 (shroom family member 2)
- MYO1B (myosin IB)
- LIMA1 (LIM domain and actin binding 1)
- EPS8 (EGFR pathway substrate 8, signaling adaptor)
- FSCN1 (fascin actin-bundling protein 1)
- MICAL1 (microtubule associated monooxygenase, calponin and LIM domain containing 1)
- ADD1 (adducin 1)
- FSCN3 (fascin actin-bundling protein 3)
- RFLNB (refilin B)
- RFLNA (refilin A)
- FSCN2 (fascin actin-bundling protein 2, retinal)
- PLS3 (plastin 3)
- DMTN (dematin actin binding protein)
- PLS1 (plastin 1)
- AIF1 (allograft inflammatory factor 1)
- ESPNL (espin like)
- BAIAP2 (BAR/IMD domain containing adaptor protein 2)
- BAIAP2L1 (BAR/IMD domain containing adaptor protein 2 like 1)
- ADD2 (adducin 2)
- CORO1B (coronin 1B)
- DPYSL3 (dihydropyrimidinase like 3)
- BAIAP2L2 (BAR/IMD domain containing adaptor protein 2 like 2)
- USH1C (USH1 protein network component harmonin)
- LIMD2 (LIM domain containing 2)
- SHROOM1 (shroom family member 1)

Set: actin filament bundle organization
A process that results in the assembly, arrangement of constituent parts, or disassembly of an actin filament bundle. (Gene Ontology, GO_0061572)
Link: http://amigo.geneontology.org/amigo/term/GO_0061572
